Organism: Canis lupus familiaris
Source: Gene Ontology annotations
Aspect: cellular component
Evidence codes: IEA electronic annotation

Genes annotated directly (1):
- XPO5 (exportin 5): part of, IEA

GO term: RNA nuclear export complex
A complex which usually consists of three components, e.g. in Xenopus and yeast, the export receptor CRM1 (also known as exportin 1), the Ran protein and any RNA with a nuclear export sequence (NES). The complex acts to export RNA molecules with a NES from the nucleus through a nuclear pore.
Identifier: GO:0042565
Parent terms: is a nucleocytoplasmic transport complex
